Organism: Homo sapiens
Source: DSigDB
Evidence: PubChem bioassay activity

Targets (42):
- AHR (aryl hydrocarbon receptor): AhR Potency (uM) 35.7211 uM; AhR Potency (uM) 41.9868 uM; Potency 54.9262 uM; Potency 61.1306 uM
- ALDH1A1 (aldehyde dehydrogenase 1 family member A1): Potency 12.5893 uM
- ALOX15 (arachidonate 15-lipoxygenase): Potency 0.7943 uM
- AR (androgen receptor): AR Potency (uM) 38.8848 uM
- ATAD5 (ATPase family AAA domain containing 5): Potency 20.5878 uM
- BLM (BLM RecQ like helicase): Potency 28.1838 uM
- CLK3 (CDC like kinase 3)
- CSNK1G1 (casein kinase 1 gamma 1)
- CSNK1G2 (casein kinase 1 gamma 2)
- CYP1A2 (cytochrome P450 family 1 subfamily A member 2)
- CYP2C19 (cytochrome P450 family 2 subfamily C member 19): Potency 15.8489 uM
- CYP2C9 (cytochrome P450 family 2 subfamily C member 9): Potency 7.9433 uM
- CYP3A4 (cytochrome P450 family 3 subfamily A member 4): Potency 6.3096 uM
- DIRAS1 (DIRAS family GTPase 1)
- DRD1 (dopamine receptor D1): Potency 4.1092 uM
- EHMT2 (euchromatic histone lysine methyltransferase 2): Potency 12.5893 uM; Potency 28.1838 uM
- ESR1 (estrogen receptor 1): Ratio Potency (uM) 10.9649 uM; Potency 11.0575 uM; Ratio Potency (uM) 13.3975 uM; Potency 17.3739 uM
- EZH2 (enhancer of zeste 2 polycomb repressive complex 2 subunit)
- FEN1 (flap structure-specific endonuclease 1): Potency 2.3778 uM; Potency 39.8107 uM
- GALK1 (galactokinase 1): Potency 42.1285 uM
- GCK (glucokinase)
- HIF1A (hypoxia inducible factor 1 subunit alpha): Potency 10.0 uM
- HPGD (15-hydroxyprostaglandin dehydrogenase): Potency 8.9125 uM; Potency 19.9526 uM
- HSP90AA1 (heat shock protein 90 alpha family class A member 1)
- MAP3K5 (mitogen-activated protein kinase kinase kinase 5)
- MAPT (microtubule associated protein tau): Potency 2.5119 uM; Potency 3.1623 uM; Potency 7.0795 uM; Potency 8.9125 uM
- MPHOSPH8 (M-phase phosphoprotein 8): Potency 39.8107 uM
- NEK2 (NIMA related kinase 2)
- NFKB1 (nuclear factor kappa B subunit 1): Potency 5.6234 uM
- NR3C1 (nuclear receptor subfamily 3 group C member 1): Potency 49.3919 uM
- PIM1 (Pim-1 proto-oncogene, serine/threonine kinase)
- PIM2 (Pim-2 proto-oncogene, serine/threonine kinase)
- POLB (DNA polymerase beta): Potency 0.1995 uM
- POLH (DNA polymerase eta): Potency 0.7943 uM
- POLI (DNA polymerase iota): Potency 0.5623 uM; Potency 79.4328 uM
- POLK (DNA polymerase kappa): Potency 0.1995 uM; Potency 0.2818 uM; Potency 0.4467 uM; Potency 0.9466 uM
- RNASEH1 (ribonuclease H1)
- SLK (STE20 like kinase)
- STK16 (serine/threonine kinase 16)
- TDP1 (tyrosyl-DNA phosphodiesterase 1): Potency 1.8356 uM; Potency 12.5893 uM; Potency 14.581 uM; Potency 26.6086 uM
- YES1 (YES proto-oncogene 1, Src family tyrosine kinase): Potency 15.4103 uM
- YWHAB (tyrosine 3-monooxygenase/tryptophan 5-monooxygenase activation protein beta)

Compound: quercetin
